Compounds and their targets, Probes & Drugs
Organism: Homo sapiens

PD120725: TGR (biochemical pActivity 5.05)
WAY-332061: TGR (biochemical pActivity 5.05)
PD226704: TGR (biochemical pActivity 5.05)
PD228938: TGR (biochemical pActivity 5.05)
WAY-332058: TGR (biochemical pActivity 5.05); NS1 (biochemical pActivity 4.95)
ML174 Analog: TGR (biochemical pActivity 5.1)
PD232027: TGR (biochemical pActivity 5.1)
WAY-332085: TGR (biochemical pActivity 5.1); NS1 (biochemical pActivity 4.9)
PD228625: TGR (biochemical pActivity 5.2); MAPT (biochemical pActivity 5.62)
PD227441: TGR (biochemical pActivity 5.25); NS1 (biochemical pActivity 5.05)
PD233661: TGR (biochemical pActivity 5.25); TP53 (biochemical pActivity 5.6); MAPT (biochemical pActivity 4.9)
GLUTAMIC ACID HYDROCHLORIDE: TGR (biochemical pActivity 5.3); NFO (biochemical pActivity 4.35)
WAY-298168: TGR (biochemical pActivity 5.35)
R(-)-Me5: TGR (biochemical pActivity 5.4)
Nigakinone: TGR (biochemical pActivity 5.4)
PD217178: TGR (biochemical pActivity 5.4)
PD226871: TGR (biochemical pActivity 5.4)
PD230158: TGR (biochemical pActivity 5.4)
PD014739: TGR (biochemical pActivity 5.4); KDM4E (biochemical pActivity 4.4)
PD233472: TGR (biochemical pActivity 5.4); MAPT (biochemical pActivity 4.65)
PD230128: TGR (biochemical pActivity 5.4); TP53 (biochemical pActivity 6.08); GAA (biochemical pActivity 4.5)
PD232289: TGR (biochemical pActivity 5.4); TP53 (biochemical pActivity 6.9)
HARPAGOSIDE: TGR (biochemical pActivity 5.45)
PD231581: TGR (biochemical pActivity 5.45); AMPC (biochemical pActivity 4.7); ALOX15 (biochemical pActivity 4.9)
PD227938: TGR (biochemical pActivity 5.45); FBA (biochemical pActivity 5.9)
PD231086: TGR (biochemical pActivity 5.45); MAPT (biochemical pActivity 4.85)
WAY-332023: TGR (biochemical pActivity 5.5)
PD227969: TGR (biochemical pActivity 5.5); LMNA (biochemical pActivity 7.0); MAPT (biochemical pActivity 5.0)
PD232819: TGR (biochemical pActivity 5.5); MAPT (biochemical pActivity 5.03); TP53 (biochemical pActivity 8.3)
PD227558: TGR (biochemical pActivity 5.55)
ML174 Analog: TGR (biochemical pActivity 5.65); AMPC (biochemical pActivity 4.1)
Dinitrochlorobenzene: TGR (biochemical pActivity 5.65); AMPC (biochemical pActivity 5.25)
LY-73497: TGR (biochemical pActivity 5.65); POL (biochemical pActivity 6.05)
PD230749: TGR (biochemical pActivity 5.65); POLB (biochemical pActivity 4.65)
PD227649: TGR (biochemical pActivity 5.75); MAPT (biochemical pActivity 5.0); LMNA (biochemical pActivity 5.6)
ML257 Analog: TGR (biochemical pActivity 5.8); ABHD10 (biochemical pActivity 6.68); RORC (biochemical pActivity 5.0)
PD226231: TGR (biochemical pActivity 5.8); MAPT (biochemical pActivity 7.6); POLB (biochemical pActivity 5.0)
PD227768: TGR (biochemical pActivity 5.85)
PD233607: TGR (biochemical pActivity 5.9); L3MBTL1 (biochemical pActivity 4.55); PAX8 (cellular pActivity 5.35)
WAY-359304: TGR (biochemical pActivity 5.9); RORC (biochemical pActivity 5.5)
